# foam cell differentiation

Organism: Mus musculus
Source: Gene Ontology annotations
Aspect: biological process
Evidence codes: IDA direct assay; IMP mutant phenotype; ISO sequence orthology; TAS traceable author statement

The process in which a relatively unspecialized cell acquires the specialized features of a foam cell. A foam cell is a type of cell containing lipids in small vacuoles and typically seen in atherosclerotic lesions, as well as other conditions.

Genes annotated directly (5):
- Samd1 (sterile alpha motif domain containing 1): involved in, IDA PMID:34006929
- Apob (apolipoprotein B): involved in, ISO
- Ldah (lipid droplet associated hydrolase): involved in, TAS PMID:24357060
- Card6 (caspase recruitment domain family, member 6): acts upstream of or within, IMP PMID:32102753
- Apobr (apolipoprotein B receptor): involved in, ISO

Further genes annotated to more specific terms (3):
Selenok, Soat1, Wnt5a

Identifier: GO:0090077
Parent terms: is a cell differentiation
Child terms with annotated genes: macrophage derived foam cell differentiation (3)
